regulation of acetylcholine-gated cation channel activity (GO:1903048)
Rattus norvegicus, miEAA, GO Annotations indirect mature

microRNAs (1):
- rno-miR-195-5p
